Organism: Mus musculus (genes given as human orthologs)
Source: Harmonizome dataset Allen Brain Atlas Adult Mouse Brain Tissue Gene Expression Profiles
Set type: tissue
Association: gene-tissue associations by differential expression of gene across tissues
Measurement: gene expression by in situ hybridization

High expression (599):
MDGA2, ZKSCAN2, ASPG, BNIP3, TPMT, MYO1A, PAX8, CHRNG, EVPL, HIGD1A, ZCWPW2, CORO6, KLHL40, RNF208, NSD1, JMJD6, TIMM17A, THEM6, EMILIN1, ECI2, OTOA, DPP9, SPICE1, ANKRD16, NUP54,
TAS1R3, TMEM25, DUSP28, GEN1, PCDHB5, CHRAC1, NAT9, TACR2, CENPL, TRIM37, IMPG2, STPG3, HMGXB4, CDKN2AIP, SKP1, MBD1, POLD3, C5orf47, SCFD2, SMCR8, C1orf216, ASXL2, VARS2, TEN1, PTGFR,
ING5, CDH7, TCAF2, ULK1, NEK4, ACO2, JAKMIP2, ANKRD13C, POLM, TEKT5, G6PC2, IDO1, DSCC1, STAR, EVI2A, BACC1, LYSMD2, GSC, NAT10, TERB2, GPAA1, CPVL, TRAF3IP3, ALKBH6, TBP,
BABAM1, CST9L, ARHGEF6, HBP1, INTS6L, THG1L, SYNE4, KCNJ13, PRCP, TIMM21, RBKS, C6orf47, NR1I3, TNNI2, POM121L2, TTI2, DHX38, ZNF646, NUPR2, MTPAP, TMEM160, SLC60A2, SLAIN1, BCKDHB, RTP1,
ATP9A, MAPK6, RRN3, SIGLEC1, GP2, TGFBRAP1, SHLD2, SERPINB12, ITK, TLCD3B, HIKESHI, CBLIF, SMIM19, TBCB, DDA1, MED20, RPP14, SCRT1, TNS4, MAT1A, CEP290, EAF1, TDP2, FAM111A, NIPAL1,
SEC14L4, ARPC1B, FBXO24, LSG1, ZNF551, GBF1, SNRPD1, THNSL1, KLF8, CCR7, MISP, AMOTL2, GIMAP1-GIMAP5, EIF1AY, FAM171A2, GARS1, WDTC1, MRPL45, GLS2, CDNF, SPIRE2, PAQR9, IFT172, PPP2R5E, ADAM7,
POLR1E, NCS1, PNKD, HAPLN1, CBX3, TAF6L, UGT2A3, RILP, CAMTA1, UBE4B, CTR9, SNPH, CCDC68, NDUFA12, AMPH, PLPP4, NR1H2, TLR7, TTC33, PIGO, FBLN7, UBQLN1, VSNL1, EP400, RNF157,
KBTBD11, OGG1, ELOA, FBXO5, RARRES1, TKTL1, LRP3, FERMT3, NDUFS6, POLG2, MICU3, ERBB3, GLUD1, NECTIN4, LOC101928761, KRT13, LRRIQ3, HAPLN4, SAXO6, LOC100652824, COL4A6, CMC1, LGI2, SSC4D, TNNI1,
NAP1L2, FAF1, AP1M1, ANKRD9, PLCD4, TFAP2A, RAB38, TRPM2, ELMOD3, H2AZ1, PDE1C, GEMIN7, FUT7, OR1N2, EIF1AD, KHDC4, GXYLT1, ZC3H12C, TMEM242, CNTNAP1, LGMN, ADAMTS5, RNASE11, COMTD1, HSPB2,
GP6, CHRNB1, CAMK2G, MRPL37, COX5A, GPR18, SLC13A2, PC, XPO4, PHOSPHO1, SCN4A, ZFP62, SLC9A1, ZNF511, IKZF4, STIP1, ZNF764, CBX1, GLRX, COX6A1, KRT222, ZMYM1, NUDT15, SNURF, ADTRP,
SYNCRIP, NIT1, TBC1D2, ADAM23, KCNAB3, TSEN2, SAMM50, GHITM, KARS1, SLC38A9, DLX3, DCLRE1A, CACNG2, IQCF5, XDH, S100A3, HSPA4L, LRRC49, UEVLD, COX11, LPCAT2, VTA1, HSD17B7, UFM1, POC5,
MED4, C2CD3, SKA2, C9orf50, SLC45A4, PROX2, VAMP8, ELAC2, FMO4, TMEM147, SH2D4A, GPR63, SPAG9, SPATC1L, ZFAND1, STK35, ZNF212, ENPEP, GUCA2A, CMPK2, GNE, CAPRIN1, CACNA2D4, ECSCR, NDUFB3,
CCDC154, MTMR7, CCT2, PRELID3A, CNNM3, MUM1, CAMKMT, CYTIP, GMNN, KLC2, IFFO1, BRICD5, RNF146, SFMBT2, PTRH1, ERCC6L2, KRT5, RHOT1, DNAJA1, RABEPK, TBATA, UBAP1, TMEM65, EPC2, TPRA1,
PPP4R1, E2F4, DIS3, FCHSD2, KIF3B, NOG, TMEM245, BCL7B, LITAF, LRP12, MRTO4, CC2D1B, PI4K2A, FARSA, FCAMR, LOC100129361, MEDAG, NR2C2AP, PSMD6, FBXO31, HECTD1, KLF12, ZNF438, ARSI, BPIFC,
PCDHB11, CES3, NDUFA10, NACC2, TCAP, CDCA5, PATE2, CHD6, BEND6, TBC1D12, LRIG2, CENPU, CITED1, EIF4G3, TERF1, QTRT2, ZZZ3, CDX2, SCO1, AFF3, OLFML3, RINT1, NCBP1, GNPDA1, VPS53,
PTPN7, ZCCHC3, KLF15, PFN2, TROAP, SF3B4, DFFB, GAS2, CREB3L1, GJA8, SPAST, H2BC18, B3GALT5, ZNF585A, VWA5B2, URGCP, IPO8, IMPA1, ZSWIM8, ERBB2, EML4, CLUH, SNORC, PHOX2B, TMX3,
OSGEPL1, FTSJ1, ACTR10, CCDC186, PDS5B, HOXA2, HSP90AB1, ADAMTS20, SUN5, ITGB1BP2, CACNG7, TUBE1, RBCK1, CADPS, RNASE6, ASPNAT, CPEB3, EIF4B, YTHDF1, NARS1, GLIS2, ZNF398, GHRH, ASF1A, TSHZ1,
RALGPS1, MGAT3, M6PR, ASAH2, REEP4, SURF1, CLGN, MFSD8, TENT4B, NKIRAS2, MTUS2, TAF1B, ADRM1, ERMARD, KIF6, LRCOL1, KANK4, MIDEAS, RASSF10, TBC1D10B, JMY, TEKTL1, NXPE3, EHMT2, ADCY4,
GSTCD, ABCC10, CAPN1, SUGT1, PPIB, CFAP263, SLC46A1, CYP2R1, RSPO4, ACBD6, CSNK1G2, DRC3, NDUFV1, TSPYL5, FBXL17, CNFN, DOCK8, TRAPPC3, MTHFD1L, DOK3, SCRN2, LYAR, RPL7, ACSL6, RYR2,
FEZ1, CAB39, MRPS12, CCDC85B, AOC2, INTS2, UBTD1, SOCS4, GPR65, TSLIG3C, AOAH, PLA2G12A, TNMD, TRIM2, HOXB5, DCAF10, ARHGAP17, RNF126, ARPC5L, CPM, R3HDML, TULP1, PLIN4, ABCB9, BLVRA,
MYO6, SEMA5B, TRNAU1AP, NFAT5, SDR9C7, FYTTD1, ZUP1, MRPL46, RPL4, ZNF597, N4BP2, PSTPIP2, CCDC93, PTTG1, SSTR5, HOXC4, TANGO2, SLC9A7, SFRP1, HSPB7, PTER, RANBP10, PIGM, PARVA, NLRP10,
PHLDA2, PTHLH, COPS7B, EPRS1, DGAT1, PTCD3, SLC22A8, NOL8, DPP8, ABCA5, ATP5IF1, CTSK, ABCF2, LRRC75B, CCDC59, DDX51, ZCCHC7, SERPINB4, TAS2R46, RABGEF1, CNTD1, NR0B2, MARCHF2, CHCHD7, TNK2,
MAP7D2, TLK2, IL17D, ZFYVE9, TSEN54, CYFIP2, FBXO28, TBX20, SLC44A3, GDI2, SCN4B, TRAPPC2L, ZMAT1, HCFC1R1, VASH2, FBXW2, FBXO16, CPN2, RNASEH2A, TCF7L1, ZKSCAN1, USP51, BARX1, DDX25, PRMT3,
IRF9, RCSD1, KGD4, MRM1, ITGA2, CTSB, CCDC102A, SLC10A3, SVIP, WDR59, TIGD3, USP25, SCYL1, SART1, POLR2F, FOXI2, CALHM4, PSTK, PANX2, OGFOD2, POP5, SMARCA2, RPS19BP1, GPR157

Low expression (487):
AGR3, CYP7B1, TMEM119, TSKU, NUBP2, DAPP1, PPRC1, FAM229B, SURF6, AKT2, SMC1B, CYYR1, CGREF1, ADAMTS15, NXPE4, TNFSF4, OR10W1, P4HA1, OPLAH, MCFD2, BPIFA3, LRRC8D, TGFB1, SIL1, CNPY4,
TOE1, FERRY3, C16orf78, POLL, RHBDL1, SUCO, POPDC1, RNASE2, MATN4, CRIM1, MTTP, CRIP1, ARPC3, TNFSF15, NOTO, SAYSD1, PRR14, GPR132, NRARP, SYT9, ZFP36, SELENOK, LARS2, TBXT, MN1,
MFSD11, CFAP95, CYC1, SNAI1, DIAPH3, MYO1B, COL18A1, BTBD7, XYLT2, ZWINT, GTF3A, LYPD8, TRPM6, LSR, GAMT, CHMP6, TPD52, GIGYF2, RAD51C, GJB4, PHF13, CLBA1, VGLL2, ADAM10, CDK20,
APEX2, PIK3C2G, FERMT2, SLC25A42, MARCHF4, CFAP141, KCNMB4, ST6GAL2, TMEM179B, GSTO2, STXBP2, CCDC180, DNAJC4, CPXM2, CDC42EP4, PCBP4, ANAPC16, USP43, MAMDC2, PIGY, DSG4, STAT6, PHETA2, TOLLIP, C9orf43,
XRCC4, C8orf76, C7, HNF1A, DNAL4, PDCD1, LURAP1, CCDC17, RAB11FIP4, KCNG3, RAB11FIP3, PTK2B, RFX2, LRRD1, SYCE3, CABP5, RGL3, PTGS2, CYP17A1, SLC24A3, SLC8B1, HSPA12B, LLPH, CCDC117, DYNLRB2,
CDK5RAP3, CAMKK2, IGHMBP2, LRRC30, CCNK, PTK2, C1QTNF2, ZC2HC1B, SPCS1, CRYL1, CRYM, LAMP2, SNAI3, FYB2, ATG9B, PEA15, PHYH, TRPS1, MAST3, FXR2, SAP30BP, TSGA13, OVCH2, THEMIS, ATXN7L1,
TMA7, FANCL, COPZ2, FGF3, DNAH6, ANKS1B, TNR, ZNF25, MBD6, MIS12, LRRC19, KHSRP, GOT1L1, OR11H6, SLC12A7, PIANP, TEX36, CIMIP6, TMEM64, DRAM1, MERTK, COL6A2, ACKR2, WLS, GBP6,
NR2F1, HPDL, BPIFB2, TICAM1, LAMC2, TBC1D13, OR10P1, SOX18, FMO1, PTPRO, RBM12B, NODAL, DCTN4, GRIP1, SMIM23, RAB1A, POU2F3, ABHD14A, SLC26A2, CNTNAP3, RYBP, NEDD8, ADAMTS9, TMEM209, RPP25,
FMNL3, ADAMTS12, RIPK3, PM20D2, PLEKHM3, SELENOW, EBPL, SLC44A5, CHD3, RSPH3, ZFP28, CHRNA10, INSC, CLPX, SMAD9, ANKRD52, EEF1B2, RNF10, UGGT2, ACYP1, CBLL1, MAPK7, CRISP1, CNOT6L, TMEM74,
C11orf91, TLCD2, TMEM38A, FAM76A, SNAP29, RRAS, OR52D1, HPCAL4, MORC1, LYRM4, PDE5A, SLC1A3, BAIAP2L2, CPA3, TSPAN31, NBEA, FOXF2, TFCP2L1, SSR4, HEY1, GUCY1B1, SQLE, SLC25A21, EGFL7, BEX4,
HEPHL1, ZFP92, MTMR4, HOXD12, LDHA, CES4A, NR2C2, NOL4, CSGALNACT1, FBH1, LHFPL1, RTL6, HEMGN, IL1RAPL1, WT1, DGKG, PPIL6, MICU2, TBC1D10C, EMX2, ASXL3, FBXL19, LRTM1, ST18, QPCT,
HEATR5A, RHAG, SSBP1, SETDB2, TBC1D21, GRM1, LIPG, TRUB1, ZNF790, HOOK1, MYL1, RPS3, PROX1, MDM4, MPEG1, TAF7L, DAB1, SLCO6A1, GATA3, SPAG8, SLCO1A2, IL27RA, SAG, LRRC36, PIERCE2,
UBE2A, WDR26, CHST10, COL8A2, USP4, RRAS2, CAV3, IRX1, HSPA2, PCP2, ZFP36L2, CABYR, CXorf66, NELL2, PTPRN2, COQ4, DCAF7, DDB2, C3orf52, FAM117B, STX5, CLPS, SH3PXD2A, ANKRD44, TMEM154,
FHIP2A, INPP5D, SUPT5H, SCML4, ZNHIT2, SRSF11, SLC10A6, EPOR, VANGL1, MFAP3, NIN, LMTK3, C1orf174, FAM181B, STEAP3, KLHDC8B, ADIPOQ, ANKRD1, FOS, NME7, RCOR2, MICAL1, UBE2K, DEPDC7, BANF1,
PNRC2, KRI1, MYG1, BBS4, TNFSF8, CNTROB, PPP1CA, PCSK1, FIBIN, EPS15, PSMG3, TNFSF18, IL22RA1, TRIT1, KRT40, SLIT3, UBE2T, STK38, NCOA3, ZMYM3, FBXO17, PTP4A3, OSBPL2, EXTL1, AMT,
BANF2, FLRT1, CHODL, BRIP1, PRRC1, CLEC1B, PCMTD2, IFNE, TLR2, VPS54, CPNE5, PRSS45P, PLAGL1, PCCA, VMAC, GSX1, MYOCD, COL4A1, NAGLU, KMT5B, SLC25A32, FEM1B, RUFY4, PGRMC2, TRPC3,
TAF12, SAMD12, OR10Q1, ABL2, HSPA1L, CDH11, VPS33A, VKORC1, SRSF2, GPR4, FADS2, IBA57, NLRP6, IHO1, MORN1, LY6G6C, TAF9B, CHD5, ADAM17, RETREG2, BAIAP2, TMEFF2, VWA3B, MARCHF10, FBXL16,
SOX12, SYNPO, SLC6A20, GMEB1, COPZ1, SEC61B, EVC, RGMA, TMED1, RIN1, TRAPPC14, MRPL50, ARL2BP, PNOC, TRAFD1, ERP44, MCRIP1, SYCP2, F13A1, RRAGD, TMEM54, H2AZ2, FANCC, SLC2A13, ZFP2,
NEURL2, OXCT1, SDK2, RNF151, SNX6, SESTD1, TPM3, SMPDL3A, SGCE, ADAMTS18, DAPK1, PTH, C1orf115, HERC1, OPTC, YBX1, RLIG1, KCTD21, LMAN2L, SH3YL1, UGT3A1, MAB21L3, RCN1, MAOA, RBPMS2,
C6orf163, LRRC10, FXYD1, ATP6V1F, CEBPE, CASZ1, EFCAB11, C14orf119, CASP7, SHISA2, RCVRN, PSME3IP1

Gene list: superficial stratum of r7Tr
